GO term: regulation of cholesterol biosynthetic process
Species: Gallus gallus
Database: Gene Ontology annotations
Description: Any process that modulates the frequency, rate or extent of the chemical reactions and pathways resulting in the formation of cholesterol.
Identifier: GO:0045540
Synonyms: regulation of cholesterol anabolism; regulation of cholesterol biosynthesis; regulation of cholesterol formation; regulation of cholesterol synthesis
Parent terms: is a regulation of cholesterol metabolic process; is a regulation of sterol biosynthetic process; is a regulation of alcohol biosynthetic process
Regulates: regulates cholesterol biosynthetic process
Child terms with annotated genes: negative regulation of cholesterol biosynthetic process (4); positive regulation of cholesterol biosynthetic process (10)
Aspect: biological process
Evidence codes: IEA electronic annotation

Genes annotated directly (3):
- AQP8 (aquaporin 8): involved in, IEA
- ERLIN2 (ER lipid raft associated 2): involved in, IEA
- LPCAT3 (lysophosphatidylcholine acyltransferase 3): involved in, IEA

Further genes annotated to more specific terms (13):
- ABCG1 (ATP binding cassette subfamily G member 1)
- ABCG4 (ATP binding cassette subfamily G member 4)
- C7orf50 (C7orf50 homolog)
- ERLIN1 (ER lipid raft associated 1)
- FGF1 (fibroblast growth factor 1)
- GNAI1 (G protein subunit alpha i1)
- INSIG1 (insulin induced gene 1)
- MAPK3 (mitogen-activated protein kinase 3)
- MBTPS2 (membrane bound transcription factor peptidase, site 2)
- PAQR3 (progestin and adipoQ receptor family member 3)
- SCAP (SREBF chaperone)
- SREBF1 (sterol regulatory element binding transcription factor 1)
- SREBF2 (sterol regulatory element binding transcription factor 2)
